GABA biosynthetic process
Xenopus laevis, Gene Ontology annotations

The chemical reactions and pathways resulting in the formation of gamma-aminobutyric acid (GABA, 4-aminobutyrate), an amino acid which acts as a neurotransmitter in some organisms.

Identifier: GO:0009449
Synonyms: 4-aminobutanoate biosynthesis; 4-aminobutanoate biosynthetic process; 4-aminobutyrate biosynthesis; 4-aminobutyrate biosynthetic process; GABA biosynthesis; gamma-aminobutyric acid anabolism
Parent terms: is a amino acid biosynthetic process; is a non-proteinogenic amino acid biosynthetic process
Aspect: biological process
Evidence codes: IEA electronic annotation

Genes annotated directly (1):
- gad1.S (glutamate decarboxylase 1 S homeolog): acts upstream of or within, IEA
